Disease: Leydig cell hypoplasia
Species: Mus musculus
Database: Alliance of Genome Resources disease annotations
Description: A pseudohermaphroditism that has material basis in homozygous or compound heterozygous mutation in the LHCGR gene on chromosome 2p16.3.
Identifier: DOID:0112259
Synonyms: 46,XY Disorder of Sex Development Due To LH Defects; 46,XY disorder of sex development due to LH resistance or LHB deficiency; 46,XY disorder of sex development due to luteinizing hormone resistance or luteinizing hormone beta subunit deficiency; 46,XY DSD due to LH resistance or LHB deficiency; 46,XY DSD due to luteinizing hormone resistance or luteinizing hormone beta subunit deficiency; Leydig Cell Agenesis
Parent terms: is a autosomal recessive disease; is a pseudohermaphroditism; is a 46, XY Disorders of Sex Development
Evidence codes: IEA electronic annotation

Associated genes (1):
- Lhcgr (luteinizing hormone/choriogonadotropin receptor): implicated via orthology, IEA based on LHCGR (Hsa)
